Organism: Mus musculus
Source: miEAA, miRBase Seed family mature

microRNAs (1):
mmu-miR-707

microRNA set: AGUCAUG
